PRIMA1 (Homo sapiens): relations recorded in curated interaction databases

PRIMA1 interacts with ACHE (HPRD) [PMID 11804574]; TTC9 (BioGRID) [PMID 33961781].